Organism: Homo sapiens
Source: Harmonizome dataset GAD Gene-Disease Associations
Set type: disease
Association: gene-disease associations curated from genetic association studies
Measurement: genetic association by data aggregation from genome-wide association and other genetic association studies

Genes (65):
ADD1 ADRB2 ADRB3 AGT AGTR1 ANG ANK1 APOA4 APOB APOC3 APOE ARHGAP18 CETP CLNK DCP1A DPP6 ELP3 EXOC4 F2 F5 F7 FBXO8 FGB FGGY FUS
GALNT1 GNB3 GSTO1 GSTO2 HPGD ICAM1 ITGA2 ITGB3 LDLR LIPC LPA LPL LTA MACROD2 MAN1A2 MMP3 MTHFR NELL1 NLGN1 NOS3 NPPA PON1 PON2 PON3 PPARG
PPM1K RUBCNL SCNN1A SELE SERPINE1 SHROOM3 SOD1 SUSD1 TNF TXNRD1 UNC13A UPF2 VPS54 ZFP64 ZNF519

Set: amyotrophic lateral sclerosis;
A motor neuron disease that is characterized by muscle spasticity, rapidly progressive weakness due to muscle atrophy, difficulty in speaking, swallowing, and breathing. (Human Disease Ontology, DOID_332)
